mitofilin
Homo sapiens, Harmonizome dataset GeneRIF Biological Term Annotations

Set type: biological term
Association: gene-biological term associations from literature-supported statements describing functions of genes
Measurement: association by literature curation

Genes (11):
CHCHD3, CHCHD6, DISC1, DNAJC11, IMMT, IMMTP1, LMNA, MTX1, MTX2, SAMM50, VIM
